Organism: Homo sapiens
Source: ChEA3 tissue library, endocrine glands
Content: genes co-expressed with the factor in samples of this tissue

Co-expressed genes (300):
ABTB1, NCOR2, PPP1R12C, TNFSF12, LZTR1, ZFPM1, CSNK1G2, CCDC9, TLE5, SPTBN4, TMEM255B, ZNF467, GPT, CCDC61, SHANK3, CIC, RXRA, DDX54, NAA80, CHD3, ZDHHC1, OLFM2, IL17RC, NFIC, LRRC24,
SORBS3, CNOT12, CHRD, PARD6A, SFTPD, PPP6R1, FKBP8, ZNF768, POLRMT, ZNF513, ATN1, RNPEPL1, PPM1M, PDE4A, ACO2, CMTR1, ZNF777, N4BP3, MYO18A, LMTK3, INTS1, LEMD2, PHETA2, GATA2, CEP131,
ZNF837, MEF2D, PHOSPHO2, ADCY3, PLD2, SPI1, TAB1, RAB11FIP3, TMEM121, FBXL14, ZNF865, RTN2, NMRK1, ATP13A1, SETD1B, PDE2A, PRRG2, CDC42BPB, SYNGAP1, STK25, MAP3K3, CTBP1, PKN1, CTIF, THRA,
IL15RA, EML3, ENGASE, CLASRP, BEGAIN, RIN3, ADAP1, CBFA2T3, CAMKK2, MIR1199, MINK1, CDH23, ZNF653, DDX23, MUS81, SPEF1, AC138969.4, MXD4, NPM2, SH3BP5L, BAP1, ADAM33, ZNF30, TAF15, ZNF219,
PFKL, ANO8, USP35, FAM149A, INPPL1, DHRS13, KCNH8, PRKCSH, SYS1-DBNDD2, FGR, ZMYND15, CAMK1, TMEM129, RTEL1, KRABD3, PIP5K1C, DCHS1, PIGO, LMTK1, TAOK2, VPS26B, STS, SHC2, AGAP3, MIOS,
DNAI1, RGS14, PRKRIP1, FBRS, CDIPT, GSDMD, KHK, HNRNPUL2-BSCL2, KEAP1, LRRC45, HDAC7, ENPP4, WNK2, LGI4, MAN2B1, INO80B, CASC3, CCDC92, DGKQ, SIPA1, NBEAL2, LRP5, ARRDC2, MAP3K11, DDX41,
SH2D2A, KIF26A, TOP1MT, DDRGK1, CBLC, MMP23B, SAFB, RP11-548K23.11, PACSIN2, MARK2, UBTF, IFT54, SPPL2B, ESRRA, ZBTB14, TRADD, ZNF784, ANXA11, MICAL1, ACTR1B, TRIM8, NAPRT, TMEM176B, EEIG1, CBX7,
TLE6, BMPER, BLVRA, PPM1J, DCTN1, UCK1, CRYZ, PRR14, NAGA, JADE2, SLC9A3, RCAN2, PRCC, PPP6R2, PTPA, RNF31, CPOX, SH3GLB2, STAT6, SMO, PNPLA6, ZDHHC8, TBC1D2B, ULK1, ALKBH2,
SREBF1, NRG2, CXXC1, TRIP10, AKT1, FLOT1, PCDHB7, ADAM15, PMEL, CCNO, ABL1, TEAD2, RIBC1, OLFML2B, PRR12, RBM11, ZDHHC7, USF2, MARCHF5, CLSTN3, KCNQ4, C11orf52, PTPRA, KIAA0930, RERE,
SCAF1, SEPTIN5, ITPK1, ALG12, MIB2, SECTM1, ADA, ANGPTL8, ADPRH, LLGL1, SAP30L, COL5A3, RIPOR1, CREB3, SEMA6C, NPR1, PLCB3, STARD10, FOXJ2, PPP1R35, ABCA3, COL26A1, AXIN1, RP11-578F21.6, MAP3K6,
TSC2, CCAR2, RNF135, UNC93B1, KAT8, RNF112, RGS7, SHKBP1, TBC1D9B, PICK1, INO80E, PTMS, KLK4, PHF12, USP19, LCNL1, TTC13, CAPNS1, ACBD4, ZC3H7B, ARHGEF10L, HDAC10, PLEKHA4, DUSP22, PTH1R,
RNF167, SELENOV, TMEM259, RHOT2, KLHDC9, FAM167B, GAA, GRIK5, GAK, SDF4, IL18RAP, C3orf18, SNPH, ODAM, PARP3, MAP7D1, C1QTNF1, MSL3, KIF1C, CALCOCO1, SLC12A7, ZNF696, LRP10, RNF187, WBP2

Transcription factor: ZNF775 (zinc finger protein 775)
